# retinal metabolic process (GO:0042574)

Organism: Danio rerio
Source: FishEnrichr library GO Biological Process 2018
Set type: genes annotated to a Gene Ontology biological process

Genes (11):
- bco1 (beta-carotene oxygenase 1)
- bco1l (beta-carotene oxygenase 1, like)
- bco2a (beta-carotene oxygenase 2a)
- bco2b (beta-carotene oxygenase 2b)
- bco2l (beta-carotene 15, 15-dioxygenase 2, like)
- cyp26a1 (cytochrome P450 family 26 subfamily A member 1)
- dhrs9 (dehydrogenase/reductase 9)
- rdh1 (retinol dehydrogenase 1)
- rpe65a (retinoid isomerohydrolase RPE65 a)
- rpe65b (retinoid isomerohydrolase RPE65 b)
- rpe65c (retinoid isomerohydrolase RPE65 c)
